Gene set: Hair Follicle cell:Hair Follicle
Species: Homo sapiens
Database: Enrichr library CellMarker Augmented 2021
Set type: marker genes of a cell type
Resource: http://biocc.hrbmu.edu.cn/CellMarker/

Genes (99):
ACVRL1 ADCY4 APBB1IP APOL1 APOL3 APOL6 ARHGDIB C3AR1 CARD6 CASP1 CASP4 CCL14 CD34 CD44 CD68 CD84 CD93 CFH CFLAR CIITA CLEC2B CMAHP CPA3 CPQ CSF1R
CSF2RB CTSS DDX60L DTX3L ELK3 EMCN ENG ERAP2 ERG ETV6 EVI2B FGL2 FLI1 FOSL2 GAB3 GBP1 GBP2 GBP3 GBP4 GGT5 GIMAP6 GIMAP8 HCLS1 HLA-E HPGDS
IFI16 IGFBP7 IL7R IRAK3 IRF1 LAIR1 LAPTM5 LCP2 LGALS9 MBNL1 MRC1 MS4A4A MS4A6A MYCT1 MYH11 NLRC5 OAS2 PECAM1 PHF11 PLVAP RIPK3 ROBO4 RUNX1 SAMD9 SAMD9L
SELP SHE SLFN11 SP100 SP140L SRGN STAB1 STAT5A STAT6 SYNE3 TAPBPL TGFBR2 TIE1 TMEM106A TNFRSF14 TNFSF10 TPSAB1 TPSB2 TRIM38 UBA7 VWF WDFY4 XAF1 ZFP36
